Disease: amyotrophic lateral sclerosis type 25
Species: Mus musculus
Database: Alliance of Genome Resources disease annotations
Description: An amyotrophic lateral sclerosis that is characterized by rapidly progressive muscle weakness and death due to respiratory failure and that has material basis in heterozygous mutation in the KIF5A gene on chromosome 12q13. ALS25 may have a lower median age at onset (46.5 years) and longer median survival (10 years) than that found in epidemiologic studies (62.5 years and 20 to 30 months, respectively).
Identifier: DOID:0081379
Synonyms: ALS25; amyotrophic lateral sclerosis 25; KIF5A-related amyotrophic lateral sclerosis
Parent terms: is a autosomal dominant disease; is a amyotrophic lateral sclerosis
Evidence codes: IEA electronic annotation

Associated genes (1):
- Kif5a (kinesin family member 5A): implicated via orthology, IEA based on KIF5A (Hsa)
